# negative regulation of Rho protein signal transduction

Organism: Schizosaccharomyces pombe
Source: Gene Ontology annotations
Aspect: biological process
Evidence codes: IBA biological aspect of ancestor

Any process that stops, prevents, or reduces the frequency, rate or extent of Rho protein signal transduction.

Genes annotated directly (1):
- rga5 (Rho-type GTPase-activating protein Rga5): involved in, IBA

Identifier: GO:0035024
Synonyms: down regulation of Rho protein signal transduction; down-regulation of Rho protein signal transduction; downregulation of Rho protein signal transduction
Parent terms: is a regulation of Rho protein signal transduction; is a negative regulation of small GTPase mediated signal transduction
Regulates: negatively regulates Rho protein signal transduction
